# protein localization to membrane

Organism: Arabidopsis thaliana
Source: Gene Ontology annotations
Aspect: biological process
Evidence codes: IBA biological aspect of ancestor; IMP mutant phenotype

A process in which a protein is transported to, or maintained in, a specific location in a membrane.

Genes annotated directly (1):
- AT2G35880 (TPX2 (targeting protein for Xklp2) protein family): acts upstream of or within, IMP PMID:33730147 | involved in, IBA

Genes annotated directly: involved in, IBA (14):
- AT1G08350 (Endomembrane protein 70 protein family)
- AT1G14670 (Endomembrane protein 70 protein family)
- AT2G01970 (Endomembrane protein 70 protein family)
- AT2G24170 (Endomembrane protein 70 protein family)
- AT4G12650 (Endomembrane protein 70 protein family)
- AT5G25100 (Endomembrane protein 70 protein family)
- AT5G35160 (Endomembrane protein 70 protein family)
- AT5G37310 (Endomembrane protein 70 protein family)
- EMP1 (Endomembrane protein 70 protein family)
- NMT1 (myristoyl-CoA:protein N-myristoyltransferase)
- NMT2 (miscRNA)
- TMN1 (transmembrane nine 1)
- TMN6 (Endomembrane protein 70 protein family)
- TMN7 (transmembrane nine 7)

Further genes annotated to more specific terms (43):
- ALB3 (63 kDa inner membrane family protein)
- ARFC1 (ADP-ribosylation factor C1)
- AT1G03050 (ENTH/ANTH/VHS superfamily protein)
- AT1G09157 (transmembrane protein, putative (DUF679))
- AT1G15130 (Endosomal targeting BRO1-like domain-containing protein)
- AT1G24310 (nuclear pore complex protein)
- AT2G01070 (Lung seven transmembrane receptor family protein)
- AT3G60860 (SEC7-like guanine nucleotide exchange family protein)
- AT4G02650 (ENTH/ANTH/VHS superfamily protein)
- AT5G06970 (plant/protein (DUF810))
- AT5G11710 (ENTH/VHS family protein)
- AT5G21050 (hyccin)
- AT5G28750 (Bacterial sec-independent translocation protein mttA/Hcf106)
- AT5G64090 (hyccin)
- Cand7 (Lung seven transmembrane receptor family protein)
- CAO (chloroplast signal recognition particle component (CAO))
- CPFTSY (signal recognition particle receptor protein, chloroplast (FTSY))
- DAU2 (transmembrane protein, putative (DUF679))
- HCF106 (Bacterial sec-independent translocation protein mttA/Hcf106)
- LLG2 (LORELEI-LIKE-GPI ANCHORED PROTEIN 2)
- LLG3 (LORELEI-LIKE-GPI ANCHORED PROTEIN 3)
- MLO5 (Seven transmembrane MLO family protein)
- MLO9 (Seven transmembrane MLO family protein)
- NSF (AAA-type ATPase family protein)
- NUP155 (nucleoporin 155)
- PEX19-1 (peroxin 19-1)
- PEX19-2 (peroxin 19-2)
- PEX3 (peroxin 3)
- PEX3-1 (peroxin 3-1)
- PSB29 (photosystem II reaction center PSB29 protein)
- SAR1
- SNX1 (sorting nexin 1)
- SYP121 (syntaxin of plants 121)
- SYP41 (syntaxin of plants 41)
- SYP42 (syntaxin of plants 42)
- SYP43 (syntaxin of plants 43)
- VAMP721 (vesicle-associated membrane protein 721)
- VAMP723 (vesicle-associated membrane protein 723)
- VAMP725 (vesicle-associated membrane protein 725)
- VAMP726 (vesicle-associated membrane protein 726)
- VPS35A (vacuolar protein sorting-associated 35A-like protein)
- VPS35B (VPS35 homolog B)
- VPS35C (VPS35 homolog C)

Identifier: GO:0072657
Synonyms: protein localisation in membrane; protein localization in membrane
Parent terms: is a intracellular protein localization; is a localization within membrane
Child terms with annotated genes: protein localization to nuclear inner membrane (2); protein import into chloroplast thylakoid membrane (6); protein import into peroxisome membrane (4); maintenance of protein location in membrane (1); protein localization to plasma membrane (30); protein localization to Golgi membrane (1)
